# bile ductule

Organism: Danio rerio
Source: ZFIN single-gene phenotypes, by affected structure or process
Aspect: zebrafish anatomy

Digestive system duct that collects bile from the canaliculus and transports bile through the liver.

Genes whose perturbation gives this phenotype (12):
- ahcy (adenosylhomocysteinase): (degenerate) ahcy<p14nb> ZDB-PUB-110221-11; (unlumenized) ahcy<p14nb> ZDB-PUB-110221-11
- atp6ap2 (ATPase H+ transporting accessory protein 2): (decreased amount) atp6ap2<p250/p250> (AB/TU) ZDB-PUB-120404-16
- cay: (decreased amount) cay<p252/p252> (AB/TU) ZDB-PUB-120404-16
- cdk5r1a (cyclin dependent kinase 5, regulatory subunit 1a (p35)): (decreased branchiness) cdk5r1a<lri58/lri58>; um14Tg ZDB-PUB-170720-3; (morphogenesis of a branching epithelium decreased occurrence) cdk5r1a<lri58/lri58>; um14Tg ZDB-PUB-170720-3
- dnmt1 (DNA methyltransferase 1): (morphology) TL + MO5-dnmt1 + MO6-dnmt1 ZDB-PUB-160325-3; (degenerate) TL + MO5-dnmt1 + MO6-dnmt1 ZDB-PUB-110221-11
- ilf2 (interleukin enhancer binding factor 2): (cell decreased distribution) WT + CRISPR2-ilf2 ZDB-PUB-200728-16; (developmental process disrupted) um14Tg + CRISPR2-ilf2 ZDB-PUB-200728-16; (decreased amount) um14Tg + CRISPR2-ilf2 ZDB-PUB-200728-16; 2 more
- lpar3 (lysophosphatidic acid receptor 3): (hyperplastic) lpar3<cy52/cy52> ZDB-PUB-191114-10
- onecut1 (one cut homeobox 1): (lumenized) WT + MO2-onecut1 ZDB-PUB-041004-5; (dilated) WT + MO2-onecut1 ZDB-PUB-041004-5; (decreased amount) WT + MO2-onecut1 ZDB-PUB-041004-5; 7 more
- rou: (decreased amount) rou<p251/p251> (AB/TU) ZDB-PUB-120404-16
- utp4 (UTP4 small subunit processome component): (sparse) WT + MO2-utp4 ZDB-PUB-131119-44; (sparse) WT + MO1-utp4 ZDB-PUB-131119-44
- vipas39 (VPS33B interacting protein, apical-basolateral polarity regulator, spe-39 homolog): (decreased amount) AB + MO1-vipas39 ZDB-PUB-100302-23; (decreased amount) AB + MO2-vipas39 ZDB-PUB-100302-23
- vps33b (VPS33B late endosome and lysosome associated): (decreased amount) WT + MO2-vps33b ZDB-PUB-051116-1

Identifier: ZFA:0005164
Parent terms: is a anatomical entity; is a digestive system duct; part of liver
